Organism: Homo sapiens
Source: Harmonizome dataset GeneSigDB Published Gene Signatures
Set type: PubMedID
Association: gene-PubMedID associations by PubMedID of publication reporting gene signature
Measurement: association by data aggregation

Genes (31):
- BMP4 (bone morphogenetic protein 4)
- BMAL1 (basic helix-loop-helix ARNT like 1)
- PCK1 (phosphoenolpyruvate carboxykinase 1)
- HOXB3 (homeobox B3)
- PDCD2 (programmed cell death 2)
- SGCG (sarcoglycan gamma)
- PCED1A (PC-esterase domain containing 1A)
- COL3A1 (collagen type III alpha 1 chain)
- CPE (carboxypeptidase E)
- E2F1 (E2F transcription factor 1)
- SLC4A4 (solute carrier family 4 member 4)
- ORM1 (orosomucoid 1)
- HLA-A (major histocompatibility complex, class I, A)
- CLCN3 (Cl-/H+ antiporter 3)
- ELN (elastin)
- SERPINA1 (serpin family A member 1)
- CASP12 (caspase 12 (gene/pseudogene))
- PLAGL1 (PLAG1 like zinc finger 1)
- CCNI (cyclin I)
- FABP1 (fatty acid binding protein 1)
- PTGS2 (prostaglandin-endoperoxide synthase 2)
- SERPINF1 (serpin family F member 1)
- ELF5 (E74 like ETS transcription factor 5)
- PCDH7 (protocadherin 7)
- FBP1 (fructose-bisphosphatase 1)
- MTF2 (metal response element binding transcription factor 2)
- TLL1 (tolloid like 1)
- DNAJB3P (DnaJ heat shock protein family (Hsp40) member B3, pseudogene)
- CADM1 (cell adhesion molecule 1)
- RBP4 (retinol binding protein 4)
- CCKAR (cholecystokinin A receptor)

Gene list: 19118092-Table5
Study: PMID:19118092
Link: http://genesigdb.org/genesigdb/signaturedetail.jsp?signatureId=19118092-Table5
